Gene list: Optic Neuropathy, Ischemic
Species: Homo sapiens
Database: Harmonizome dataset DisGeNET Gene-Disease Associations
Link: https://www.disgenet.org/browser/0/1/0/C0155305
Set type: disease
Association: gene-disease associations curated from genetic association studies
Measurement: genetic association by data aggregation from genome-wide association and other genetic association studies

Genes (9):
BECN1, MT-ND1, NOS3, NTRK2, NOTCH3, GSAP, GP1BA, MTHFR, IFNA2
